NFATC3 (nuclear factor of activated T cells 3)
Homo sapiens, ChEA3 tissue library, endocrine glands

Content: genes co-expressed with the factor in samples of this tissue

Co-expressed genes (300):
RP11-451G4.2, DEFB109B, SLC25A24P1, BP-2171C21.2, RP11-322N21.2, RP11-382B18.5, XX-FW81066F1.2, RP1-172N19.1, MRPL35P3, RP11-303G3.6, FAM236A, AC096579.13, PPP1R2P1, RP11-403I13.4, DEFB109D, RNY4P13, MED28P7, ADAM7, RP11-369J21.13, RP5-937E21.8, CTD-2547E10.6, CLDN34, ENPP7P3, ZNF705A, TDH,
RP11-495P10.10, GFOD3P, DEFB109A, RP11-141C7.2, RPS21P4, PGBD4P3, RP11-23J9.6, RP11-402G3.3, RP11-403F21.4, TP53TG3, CXorf51B, ANKRD62P1, SMURF2P1, ENPP7P4, BMS1P3, C16orf82, PPP1R2B, PRSS51, OR2C3, RNASE11, TSSK1B, TMED11P, PARP4P3, RP5-905H7.10, XXBAC-BPG32J3.20,
MT1X, RP11-794P6.2, TRGV2, HAPSTR1, MRLN, RP11-131M6.1, ANTXRL, TUBA3C, NBPF5P, RP11-23J9.7, TRGV3, ALG1L2, RP11-73B2.6, CCDC179, DDN, RPL23AP1, AC092835.2, CDR1, RPSAP41, RP11-141C7.5, RP11-645C24.4, ENPP7P1, SEPTIN14P19, PRB3, GUCY2C,
HSFY2, RBMY1A1, CAPN3, TRBV27, ANKRD18DP, ZNF705EP, NBPF4, CALML3, RP3-465N24.5, RP11-402G3.5, RP11-702H23.2, UGT2B17, RPSAP65, TMEM202, TEX12, PFN1P6, RNF2P1, OR10R3P, RP11-266K4.1, RP11-96L14.8, RP11-84A14.6, ATXN3L, IFITM4P, RP11-249L12.1, RP11-157L3.6,
HCG27, ZNF518A, BMS1P21, H3-4, RP11-746M1.2, CYP4F25P, AC007272.3, RP13-210D15.9, SAA2-SAA4, RP11-815J4.6, KIAA0040, TRPC5OS, CATSPERZ, TTC4P1, DEFB131A, IFNG, CCPG1, BMS1P7, OR6F1, RP11-343C2.7, MIPEPP3, PPP1R2, RP11-206L10.8, ADGRG3, FXYD6-FXYD2,
SUGT1, IL21, AC007875.2, MBL1P, CTD-2313N18.7, SCAMP1, AC010547.9, CDIPTOSP, ADAM5, LY6L, PFN1P4, RP11-204M4.2, RP11-248C1.3, RNASE4, SYNM, GREP1, RP11-408E5.4, KIZ, TEX21P, MGAM2, RBBP4P2, RP11-368M16.7, CD99P1, AC098826.5, RP11-903H12.5,
BMS1P4, CFAP99, RP11-322E11.6, PPP1R2P2, ULK4P1, DNAJB8, RP11-508N22.9, ACOT6, ANTXRLP1, SPINK7, RP11-55J15.2, RP13-210D15.4, RP11-551L14.8, TUBA3D, MMP12, FRG2KP, MAL2, ZBTB32, ZP3RP, CTD-2285G11.1, IQCF5, RP11-262H14.11, AC090958.5, MICE, RP11-213G2.1,
SLC30A5, NUDT3, RP11-104H15.12, CYP4A26P, MCHR2, AC009120.3, LDC1P, CH17-472G23.1, RP11-123K3.4, LA16C-306E5.2, OR6E1P, COCH, CST13P, RP11-119D9.4, HMGB1P35, OR7E101P, ZNF512, LBX1, OFD1P6Y, RP11-307F22.2, DCAF8L2, RP11-295P9.13, H3P4, AC131097.4, REP15,
PFN1P3, GLUD1P6, RP11-236F9.2, ADIPOQ, AC005779.2, PARGP1, ANOS2P, OR10R2, GS1-259H13.13, OR5BT1P, PCBP2, VPS11, MISFA, RP11-265D19.6, ATP8A2P1, AC213203.1, ALX3, RP13-33H18.1, RP11-50E11.2, LMAN1L, IDI2, RNASE2, RP11-392E22.5, TPTE2P1, RP11-27I1.4,
KLRA1P, C5orf67, IGHE, KCNJ10, RP11-605P22.1, CLEC12B, CTD-2666L21.1, PLGLB2, CTD-2134P3.2, CMTM2, PRM2, RP11-553K23.2, PDZK1P1, TTC36, C11orf97, NKAPP1, AL450992.6, OR2A1, OR5AK2, SUGT1P3, PTCHD3P1, MEI4, RP11-146B14.1, SSPN, CFAP47,
RP11-96A1.4, RP11-1223D19.2, RP11-506K19.1, RP11-407P15.1, KIF27, DES, ACSM5P1, RP11-15B24.3, RP4-777O23.3, XXBAC-BPG181B23.6, SORD2P, C1QTNF9B, PDXDC2P, ATE1OSP, RP11-574E24.3, AC243790.1, RP11-403P17.5, TSSK2, STAC3, GLUD1P2, FTCDNL1, TAS2R1, AC027682.1, KRT89P, RPL23AP51,
ZCCHC18, PFN1P8, TPTE, CCDC180, MT1DP, GS1-600G8.4, DPYS, ADAD2, AP005242.1, RP11-885B4.2, FAM90A26, IFT38, ULK4P2, ADRB3, RP11-100G15.10, GRIP2, IGKJ2, RP11-77K12.5, LILRA3, POLDIP2, STRIP1, RPS3AP34, RP11-611O2.3, CCDC150P1, GOLGA8M
